Organism: Homo sapiens
Source: Harmonizome dataset GO Biological Process Annotations 2015
Set type: biological process

Genes (65):
PCDH11X, PPP1R26, RRP1B, UBN1, ZCCHC9, CRY2, TMEM132D, TNF, HPN, SYTL2, PTPA, ELFN1, CD2BP2, CSRNP2, ARFGEF3, PPP1R15A, BAG4, FARP1, GPATCH2, MASTL, CNST, SLC7A14, TMEM225, PPP1R27, ELFN2,
CAMSAP3, SFI1, ZFYVE1, FKBP1A, KNL1, NCKAP1L, WDR81, PKMYT1, LMTK3, FKBP1B, TGFB2, GRXCR1, WNK1, NIFK, TSKS, PPP1R35, DLG3, RIMBP2, CSRNP3, PPP4R4, PPP1R36, MYO1D, DLG2, ELL, TIPRL,
RBM26, SH3RF2, SPRED1, URI1, CHP1, SPOCD1, PCIF1, MARF1, CMYA5, MPHOSPH10, CCDC8, FKBP15, SH2D4A, SEMA4D, PPP1R37

Set: negative regulation of phosphatase activity
Any process that decreases the rate or frequency of phosphatase activity. Phosphatases catalyze the hydrolysis of phosphoric monoesters, releasing inorganic phosphate. (Gene Ontology, GO_0010923)
Link: http://amigo.geneontology.org/amigo/term/GO:0010923
